# DLX6 (distal-less homeobox 6)

Organism: Homo sapiens
Source: ChEA3 tissue library, muscle
Content: genes co-expressed with the factor in samples of this tissue

Co-expressed genes (300):
SETP5, CCDC28A-AS1, U91328.2, CFAP210, CPA5, RANBP1, CLDND2, WRAP53, CTD-3105H18.16, DKC1, AC104389.1, AHSP, NEK8, ABCB5, TUBA5P, HPGDS, ZBED8, RP11-54D18.2, SPAG6, FCGR2A, CCAR1, LRRC37A9P, VSIG8, HES7, LNP1,
NPM1P14, AC003002.6, PMS2P7, SCUBE2, CTD-2554C21.1, H2BC7, ZNF628, AC004386.4, SEPTIN7P9, POU2F3, H2BC6, RLN2, RBMX, RP11-382N13.3, H2BC15, UBAP2, WBP1, NOP58, RTL1, ZIC4, CALR3, SOX1, SOWAHA, EMX2, CYB5D2,
RPS2P45, RP11-795H16.2, PROCA1, KRT28, SETP7, HNRNPCL4, HNRNPA1P12, AC004980.7, YPEL5P3, SLC2A7, MFSD8, GSTA7P, AC015922.5, ATRIP, RP11-701H24.9, UST, RP11-339F13.2, RP11-435I10.5, UGT1A9, HBZP1, RP11-638L3.4, RNF126P1, ABHD17AP4, DBP, CHCHD3P3,
XXBAC-B33L19.15, SDR42E2, RP11-644F5.15, RP11-613M5.1, CH17-39B16.2, TMEM107, ALDOB, HMGB3P2, C19orf44, AC003002.4, TRBV30, RP11-400G3.5, RBM43P1, ZNF324B, SFTPA1, RPS3AP33, TM4SF4, IFITM5, CGA, MIA-RAB4B, AC092066.6, CEP83, HES1, HEMGN, PKD2L1,
GNL3, CT55, C12orf57, MAGED4, SUMO1P4, SNHG33, CTC1, AP001258.5, HOXA10-HOXA9, MEP1B, RP11-305B6.1, CTD-2006C1.10, ANKRD66, RP11-290H9.2, RPL21, METTL14, H3C6, GYPB, IP6K2, CXCL17, SLFN14, FSCN1P1, MRPL55, TRO, RP11-108O10.8,
TMC5, UGT1A10, RP11-446E24.4, DDX11L16, RP11-727F15.14, CREB3L3, HNRNPA1P15, H2BC18, RFPL4AP6, AC255093.1, RFESD, C7orf33, CSH1, CCDC134, CTD-2561J22.3, EEF1E1-BLOC1S5, CDC5L, RP1-169K13.3, GRK1, RPL37AP1, HNRNPA3P11, CSKMT, GCM1, USP43, HAUS6P3,
CCNB3, PGC, RP11-540D14.8, KLLN, H4C9, ARHGAP11B, FKBP6, RP11-453E17.4, RPL7P46, DDX39B, H4C16, LRP2BP, TRAT1, AD000671.6, RP5-994D16.12, CH17-270A2.2, WDR38, SLU7, ELL2P1, RP11-54F2.1, H4C15, GBA3, NOP56, SUGP1, DNAI7,
ENPP7, CCNL1, KLHL35, BLTP3A, ING1, ZGPAT, C19orf81, RP11-564P9.1, RP11-578F21.2, QRICH1, H1-12P, AC091492.2, MS4A5, POP4, RBM14-RBM4, RP11-628J14.1, RP11-434D2.9, PMS2P2, CTD-2158P22.1, KCNMB2, AC008686.1, H2AC12, FASLG, CTD-2207L17.1, KRT17P1,
TULP1, H2BC8, AC083899.1, HMGB3P22, PAQR5, TRMT10A, BOLA1, GBP1P1, EIF4A2, DMP1, CRH, AGTR2, PRPF3, ASPDH, PUS1, SCAND3, TOP3BP1, CTD-2006C1.13, RP11-167N4.4, RP11-468E2.6, IWS1, LIN37, MMP13, SYCP3, PRG2,
TNFSF9, NF1P10, C20orf202, AURKB, APOF, BTN2A2, WNT7A, SLC6A19, P2RY12, PHOSPHO1, CYP2D7, METTL15, ARIH2OS, GNG3, SUCLG2P2, AL358852.1, BTNL3, TSGA13, ING4, ZSCAN23, LYPD4, CDPF1, C10orf62, FAM221B, NAPSA,
TRAF6, SPATA31F1, KCNA6, PSG3, C2CD4B, H3C10, TRAIP, GFAP, FLT3, NCF1B, RP11-154D6.2, LRRC37A3, H2AC17, SP5, AC007906.1, CTSE, LRRC36, CTD-2647E9.1, CATIP, DPEP1, ZNF566, GYPA, SIAH3, MTERF2, RAP2CP1,
GPR21, ANKRD34A, DNAJC17, CDC42SE1, RP5-874C20.8, ZC3H11B, SPACA6, FOXB1, KISS1, ANGPTL8, H4C5, CROCC2, MRPL37P1, CDHR2, G2E3, CCNK, RP11-886H22.1, SMG8, CALY, ADAMTS7P1, PCNX2, GABRA5, TAF1D, PSG11, RIBC2
